Colon
Homo sapiens, miEAA, miRWalk Organs mature

microRNAs (53):
hsa-let-7a-5p hsa-let-7b-3p hsa-let-7b-5p hsa-miR-106a-5p hsa-miR-106b-5p hsa-miR-107 hsa-miR-126-3p hsa-miR-128-3p hsa-miR-137-3p hsa-miR-140-5p hsa-miR-141-3p hsa-miR-143-3p hsa-miR-145-5p hsa-miR-155-5p hsa-miR-15b-5p hsa-miR-181b-5p hsa-miR-183-5p hsa-miR-186-5p hsa-miR-18a-3p hsa-miR-192-5p hsa-miR-195-5p hsa-miR-199b-5p hsa-miR-200a-3p hsa-miR-20a-5p hsa-miR-21-5p
hsa-miR-212-3p hsa-miR-216b-5p hsa-miR-217-5p hsa-miR-221-3p hsa-miR-25-3p hsa-miR-26a-5p hsa-miR-27b-3p hsa-miR-29a-3p hsa-miR-320a-3p hsa-miR-337-3p hsa-miR-34a-5p hsa-miR-362-3p hsa-miR-365a-3p hsa-miR-483-3p hsa-miR-499a-5p hsa-miR-499b-5p hsa-miR-519a-3p hsa-miR-519b-3p hsa-miR-519c-3p hsa-miR-532-5p hsa-miR-562 hsa-miR-603 hsa-miR-630 hsa-miR-633 hsa-miR-675-5p
hsa-miR-760 hsa-miR-769-5p hsa-miR-98-5p
